Organism: Macaca mulatta
Source: Gene Ontology annotations
Aspect: biological process
Evidence codes: IEA electronic annotation

Genes annotated directly (3):
- RAB18 (RAB18, member RAS oncogene family): involved in, IEA
- ABCD1 (ATP binding cassette subfamily D member 1): involved in, IEA
- NR1H3 (nuclear receptor subfamily 1 group H member 3): involved in, IEA

Further genes annotated to more specific terms (71):
- PNLIPRP3 (pancreatic lipase related protein 3)
- ABCB11 (ATP binding cassette subfamily B member 11)
- PLA2G12B (phospholipase A2 group XIIB)
- HSDL2 (hydroxysteroid dehydrogenase like 2)
- NPC2 (NPC intracellular cholesterol transporter 2)
- NPC1 (NPC intracellular cholesterol transporter 1)
- LPL (lipoprotein lipase)
- NR1H4 (nuclear receptor subfamily 1 group H member 4)
- TMEM97 (transmembrane protein 97)
- NR1H2 (nuclear receptor subfamily 1 group H member 2)
- RORA (RAR related orphan receptor A)
- APOA1 (apolipoprotein A1)
- INSIG1 (insulin induced gene 1)
- PLPP6 (phospholipid phosphatase 6)
- FABP3 (fatty acid binding protein 3)
- PNLIP (pancreatic lipase)
- ANGPTL3 (angiopoietin like 3)
- EHD1 (EH domain containing 1)
- LDLR (low density lipoprotein receptor)
- ABCG1 (ATP binding cassette subfamily G member 1)
- IL18 (interleukin 18)
- CYP7A1 (cytochrome P450 family 7 subfamily A member 1)
- TSKU (tsukushi, small leucine rich proteoglycan)
- PNLIPRP2 (pancreatic lipase related protein 2)
- MED13 (mediator complex subunit 13)
- LRP5 (LDL receptor related protein 5)
- APOA4 (apolipoprotein A4)
- SIRT1 (sirtuin 1)
- LOC717517 (group 10 secretory phospholipase A2)
- APOB (apolipoprotein B)
- ABCG8 (ATP binding cassette subfamily G member 8)
- F6ZRF7
- APOE (apolipoprotein E)
- LAMTOR1 (late endosomal/lysosomal adaptor, MAPK and MTOR activator 1)
- LCAT (lecithin-cholesterol acyltransferase)
- EPHX2 (epoxide hydrolase 2)
- ABCA1 (ATP binding cassette subfamily A member 1)
- ABCG4 (ATP binding cassette subfamily G member 4)
- PNLIPRP1 (pancreatic lipase related protein 1)
- NR1D1 (nuclear receptor subfamily 1 group D member 1)
- SOAT1
- HDAC9 (histone deacetylase 9)
- DCTN1 (dynactin subunit 1)
- CYP7B1 (cytochrome P450 family 7 subfamily B member 1)
- NPC1L1 (NPC1 like intracellular cholesterol transporter 1)
- LDAH (lipid droplet associated hydrolase)
- GRAMD1B (GRAM domain containing 1B)
- LIPC (lipase C, hepatic type)
- DGAT2 (diacylglycerol O-acyltransferase 2)
- VAPA (VAMP associated protein A)
- HNF4A (hepatocyte nuclear factor 4 alpha)
- CETP (cholesteryl ester transfer protein)
- A0A5F8AAQ7
- APOA5 (apolipoprotein A5)
- MYLIP (myosin regulatory light chain interacting protein)
- MTTP (microsomal triglyceride transfer protein)
- PCSK9 (proprotein convertase subtilisin/kexin type 9)
- RAB7A (RAB7A, member RAS oncogene family)
- OSBPL1A (oxysterol binding protein like 1A)
- CYP39A1 (cytochrome P450 family 39 subfamily A member 1)
- LOC699486 (liver carboxylesterase 1)
- ABCG5 (ATP binding cassette subfamily G member 5)
- TTC39B (tetratricopeptide repeat domain 39B)
- APOA2 (apolipoprotein A2)
- SOAT2
- ABCA5 (ATP binding cassette subfamily A member 5)
- LIPG (lipase G, endothelial type)
- LDLRAP1 (low density lipoprotein receptor adaptor protein 1)
- ABCA2 (ATP binding cassette subfamily A member 2)
- SCARB1 (scavenger receptor class B member 1)
- RALY (RALY heterogeneous nuclear ribonucleoprotein)

GO term: sterol homeostasis
Any process involved in the maintenance of an internal steady state of sterol within an organism or cell.
Identifier: GO:0055092
Parent terms: is a lipid homeostasis
Child terms with annotated genes: cholesterol homeostasis (72)
